Organism: Mus musculus
Source: miEAA, NPInter mature

microRNAs (3):
- mmu-miR-5624-3p
- mmu-miR-31-5p
- mmu-miR-543-3p

microRNA set: NONMMUG018690
